Organism: Mus musculus
Source: MSigDB 2026.2.Mm, Mammalian Phenotype Ontology

Members (161):
Acp2, Adam22, Adgrv1, Adora2b, Agpat1, Akt3, Aldh5a1, Amph, Ank3, Ap3b2, Arhgef9, Arx, Atp1a3, Atp7a, Atxn7, Bckdk, Bloc1s6, Braf, Bsn, Cacna1a, Cacna2d2, Cacnb4, Celf4, Chn1, Chrna4,
Cit, Clcn3, Clcn7, Cnp, Cntn5, Cstb, Ctsd, Cyb5d1, Dbnl, Dgke, Dnajb12, Dnm1, Dnmt3a, Eef1d, Efhc1, Elfn2, Elp1, Eml1, Epm2a, Fcgr2b, Fmr1, Fosb, Foxo3, Fyn, Gabbr1,
Gabbr2, Gabra1, Gabrb3, Gabrg2, Gad2, Glra1, Gng3, Gria2, Grin2d, Grm7, Hcn2, Hdac4, Helt, Hexa, Hnrnph2, Hprt1, Htr2c, Htt, Iqsec2, Itpr1, Kcna1, Kcna2, Kcnc1, Kcnc2, Kcnj11,
Kcnj6, Kcnq2, Kcnt1, Kdm1a, Lgi1, Lhx6, Loxl1, Mag, Mbnl2, Mbp, Mcoln3, Mdk, Mecp2, Msx2, Myo3b, Myo5a, Nefh, Neu1, Neurod1, Neurod2, Nhlrc1, Npas4, Nr4a3, Nrcam, Nrp2,
Otc, Otx1, Pacsin1, Pah, Pcmt1, Plaur, Plcb1, Plp1, Plppr4, Pmp22, Ppargc1a, Ppt1, Prrt2, Psap, Ptgs2, Qki, Rai1, Rnd3, Rnf10, Ryr2, S1pr2, Scamp5, Scg5, Scn1a, Scn1b,
Scn8a, Senp2, Sgce, Slc12a5, Slc13a1, Slc17a5, Slc1a2, Slc25a12, Slc25a46, Slc2a1, Slc32a1, Slc6a5, Slc7a10, Slc9a1, Snap25, Snap91, Sptbn2, Syn1, Syn2, Syngap1, Synj1, Szt2, Tal2, Tbc1d24, Tecta,
Thrb, Tmem151b, Tpp1, Tppp, Ube3a, Usp18, Vcp, Wwox, Zfp14, Zfp24, Zfp536

Set: MP_CONVULSIVE_SEIZURES
seizures characterized by uncontrolled motor activity
Exact source: MP:0000947
